# WAY-628575

Organism: Homo sapiens
Source: Probes & Drugs

Targets (5):
- KMT2A (lysine methyltransferase 2A): biochemical pActivity 4.2
- TGR: biochemical pActivity 4.3
- ALDH1A1 (aldehyde dehydrogenase 1 family member A1): biochemical pActivity 4.7
- MEN1 (menin 1): biochemical pActivity 4.92
- RORC (RAR related orphan receptor C): biochemical pActivity 4.9
